Organism: Homo sapiens
Source: ChEA3 tissue library, ovary
Content: genes co-expressed with the factor in samples of this tissue

Co-expressed genes (300):
CLPP MRPL4 EIF3G CDC37 POLR2E PKMYT1 GADD45GIP1 SCAND1 SAC3D1 NT5C MAD2L2 PGP PAXX MZT2B FDX2 CISD3 PDF CCDC85B FARSA TRIR NICOL1 C1orf122 SNAPC2 EMC6 LSM7
PPP1R35 TIMM13 CD320 BCL2L12 DOHH ANTKMT RPS15 ATAD3A MYDGF AURKAIP1 SIRT6 RPS19BP1 BSG SSNA1 RPUSD3 CDT1 TSPO ECSIT MPG HES4 SF3A2 SNRPB ARL2 MRPS24 ATP5F1D
MICOS13 ASF1B WDR18 TSR3 DYNC2I2 SNRNP25 PPAN RAC3 TK1 YDJC PHLDA2 PAQR4 PPP1R14B OVCA2 PRDM12 AGPAT2 PITX1 DNLZ DTYMK NDUFS6 TUBG1 ABHD17A CDC34 ALYREF G6PC3
ADAT3 NUDC LAGE3 UBE2S JPT1 TNFRSF12A MXD3 MBD3 ZMYND19 GAL MYBL2 IFRD2 ENTR1 NFKBIL1 GPX4 RP11-573D15.1 WRAP53 UBAC1 STRA13 CENPM HAGHL DPH7 SRM CTB-50L17.10 RNF126
DAZAP1 NKX2-5 RRP7A CCDC86 TGFBR3L MAP2K2 SGTA TUFM FHOD1 CLTB REEP4 STUB1 PUSL1 MMP17 MRPL12 HMG20B POLR2L POC1A IMP3 RABAC1 SMIM45 SLC2A4RG GFER PRR35 TEDC2
THOP1 SNRPA NCLN FLYWCH2 TRAIP PHB1 LRRC26 MFSD12 TRAP1 ASPHD1 LRFN4 MRPL23 RUVBL2 RPLP1 UQCR11 RP11-350O14.18 NAA80 MRPS2 CKB PEX39 RPP25 ELP6 PNPLA2 GINS2 CTD-2139B15.1
MRPL38 PITX3 DRAP1 HPCAL1 PRMT1 AC007325.4 POLR3H SLX9 METRN MRPS34 CNFN POP7 NCAPH2 DPP7 MTFP1 TUSC2 EMC8 H1-10 C11orf86 MED19 CCDC124 SLC52A2 CITED4 SF3B5 EIF5A
HCFC1R1 LORICRIN WDR5 PRSS57 OTP TMUB1 KPTN GALR2 FSTL3 PDXP CDKN2A ADISSP ARL6IP4 NPDC1 TIMM44 PLEKHJ1 ENDOG EVX1 WDR54 MRPL11 COMTD1 RECQL4 EXOSC4 TUBB4B BHLHA9
GPX1 CSNK1G2 FAAP20 MACROD1 TEAD4 CTDNEP1 C8orf58 MRPL34 HSD17B10 COPS9 SLC25A39 LYPLA2 RALY TMEM89 MCAT MZT2A AP2S1 NCS1 NSUN5 C1QBP MRTO4 EMD ALKBH7 PMPCA BBLN
GRWD1 RCC1 AMH NUDT8 POLD2 TENT5B LSM4 KHSRP POLE4 PRR22 MRPL41 RPLP2 SYCE1L PSMA7 CHCHD6 B4GALT2 RNASEH2C BIRC5 MPDU1 SLC39A3 PCSK1N SIGMAR1 TOMM40 SNAI1P1 MRPS25
KRT10 ZDHHC12 BORCS6 DPM2 F8A3 BAX AC007969.5 E2F1 CTU1 RPL35 RPL27 NDUFS8 PINX1 TMEM256 PTTG1 BAD RCCD1 NDUFB11 URM1 FASTK SFN NAA10 DCTPP1 SUPT4H1 CFD
NME2 MIF NOC2L PEMT ACOT7 EGFL7 DCTN3 RP11-195F19.5 HAUS7 NT5C3B COX8A RILP PSMC3 HPDL B3GAT3 UBE2C SNF8 PPDPFL H2AX MPV17L2 SLC22A14 CHLSN COTL1 TMEM160 FAM229A

Transcription factor: PIN1 (peptidylprolyl cis/trans isomerase, NIMA-interacting 1)
